Organism: Homo sapiens
Source: Harmonizome dataset CTD Gene-Chemical Interactions
Set type: chemical
Association: gene-chemical associations by manual literature curation
Measurement: association by literature curation

Genes (21):
UGT2B4, NQO1, NR1H4, AKR1C3, CYP19A1, UGT1A4, PPARA, RXRA, CYP1A1, UGT1A1, AKR1B10, RHOA, UGT1A3, UGT1A6, CYP1A2, UGT1A9, CYP2E1, CAT, UGT2B7, CASP3, GSR

Gene list: Farnesol
Link: http://ctdbase.org/detail.go?type=chem&acc=D005204
